Organism: Bos taurus
Source: Gene Ontology annotations
Aspect: molecular function
Evidence codes: IEA electronic annotation

Genes annotated directly (1):
- AIPL1 (aryl hydrocarbon receptor interacting protein like 1): enables, IEA

GO term: farnesylated protein binding
Binding to a farnesylated protein.
Identifier: GO:0001918
Parent terms: is a protein binding
